Organism: Rattus norvegicus
Source: miEAA, KEGG mature

microRNAs (23):
rno-let-7a-5p, rno-let-7d-5p, rno-miR-1-3p, rno-miR-132-3p, rno-miR-138-5p, rno-miR-139-5p, rno-miR-140-5p, rno-miR-145-5p, rno-miR-181a-5p, rno-miR-181d-3p, rno-miR-200a-3p, rno-miR-24-3p, rno-miR-290, rno-miR-298-5p, rno-miR-29a-3p, rno-miR-29b-3p, rno-miR-29c-3p, rno-miR-30c-5p, rno-miR-34a-5p, rno-miR-497-5p, rno-miR-499-5p, rno-miR-93-5p, rno-miR-9a-5p

microRNA set: Amphetamine addiction
